# Retinal vasculopathy with cerebral leukoencephalopathy and systemic manifestations

Organism: Homo sapiens
Source: Orphanet rare diseases and associated genes

A rare genetic cerebral small vessel disease characterized by progressive loss of visual acuity due to retinal vasculopathy, in combination with more variable neurological signs and symptoms including stroke, cognitive decline, migraine-like headaches, and seizures, among others, typically beginning in middle age. Psychiatric features such as depression and anxiety may also occur. Systemic vascular involvement with Raynaud phenomenon, micronodular liver cirrhosis, and glomerular kidney dysfunction is present in a subset of patients.

Associated genes (1):
- TREX1 (three prime repair exonuclease 1): disease-causing germline mutation(s), PMID:17660820 PMID:18583934 PMID:20876473

Identifier: ORPHA:247691
Parent terms: is a Genetic cerebral small vessel disease; is a Rare genetic disorder with progressive retinal vasculopathy as a major feature; is a Type 1 interferonopathy; is a Rare disorder with progressive retinal vasculopathy as a major feature; is a Systemic autoimmune disease
